Gene list: absent cd4-positive, alpha beta t cells
Species: Mus musculus (genes given as human orthologs)
Database: Harmonizome dataset MPO Gene-Phenotype Associations
Description: lack of the set of single-positive T cells that express CD4 on their surface (Mammalian Phenotype Ontology, MP_0003790)
Link: http://www.informatics.jax.org/searches/Phat.cgi?id=MP:0003790
Set type: phenotype
Association: gene-phenotype associations from phenotyping studies of knockout mice
Measurement: association by various assays depending on phenotype

Genes (9):
BCL11A, CD3E, CD4, DCLRE1C, HLA-DQB1, ITPKB, LAT, ZAP70, ZBTB7B
